Disease: mitochondrial complex IV deficiency, nuclear type 17
Species: Homo sapiens
Database: GenCC gene-disease validity submissions
Identifier: MONDO:0033652

Genes (1):
- COA8 (cytochrome c oxidase assembly factor 8): strong (autosomal recessive, Labcorp Genetics (formerly Invitae)) PMID:25175347; definitive (autosomal recessive, G2P) PMID:25175347 PMID:27588451; strong (autosomal recessive, PanelApp Australia) PMID:25175347; definitive (autosomal recessive, Natera)
